Organism: Mus musculus
Source: Mouse Genome Informatics, Mammalian Phenotype annotations of single-gene genotypes

Genes whose perturbation gives this phenotype (3):
- Gmnc (geminin coiled-coil domain containing): Gmnc<tm1.1Strc>/Gmnc<tm1.1Strc> PMID:26933123
- Postn (periostin, osteoblast specific factor): Postn<tm1Sjc>/Postn<tm1Sjc> PMID:16314533
- Safb (scaffold attachment factor B): Safb<tm1So>/Safb<tm1So> PMID:15798188

Further genes annotated to more specific terms (4):
Vgf, Foxc1, Wnt9b, Wnt7a

Phenotype: small oviduct
reduced size of the tube through which the ova pass from the ovary to the uterus
Identifier: MP:0009070
Synonyms: decreased oviduct size; reduced oviduct size; small fallopian tubes; small salpinges; small salpinx; small salpinx uterina
Parent terms: is a abnormal oviduct size
Child terms with annotated genes: oviduct hypoplasia (1); oviduct atrophy (1); decreased oviduct weight (1); short oviduct (2)
